microRNA set: cobalamin transport (GO:0015889)
Species: Mus musculus
Database: miEAA, GO Annotations indirect mature

microRNAs (10):
- mmu-miR-15a-5p
- mmu-miR-3085-3p
- mmu-miR-129-1-3p
- mmu-miR-129-2-3p
- mmu-miR-3064-5p
- mmu-miR-1896
- mmu-miR-124-3p
- mmu-miR-122-5p
- mmu-miR-3087-3p
- mmu-miR-3470b
